Organism: Mus musculus
Source: miEAA, GO Annotations indirect mature

microRNAs (12):
mmu-miR-452-3p, mmu-miR-466d-5p, mmu-miR-466h-5p, mmu-miR-466i-5p, mmu-miR-466j, mmu-miR-466k, mmu-miR-466l-5p, mmu-miR-466m-5p, mmu-miR-466n-5p, mmu-miR-5104, mmu-miR-669m-5p, mmu-miR-871-5p

microRNA set: multicellular organism aging (GO:0010259)
